Curated Gene Ontology annotations of one organism
Evidence codes: ISS sequence or structural similarity

host cell plasma membrane (cellular component, GO:0020002)
- gag (Gag polyprotein): located in, ISS

virion membrane (cellular component, GO:0055036)
- gag: located in, ISS

Organism: HIV-2 B_EHO
